Organism: Homo sapiens
Source: DSigDB
Evidence: approved drug, PubChem bioassay activity

Targets (2):
- DRD2 (dopamine receptor D2)
- BAZ2B (bromodomain adjacent to zinc finger domain 2B): Potency 39.8107 uM; Potency 44.6684 uM

Compound: deferiprone
